# Enterovirus A protease 3C

Organism: Homo sapiens
Source: Enrichr library Virus-Host PPI P-HIPSTer 2020
Set type: human proteins that interact, or are predicted to interact, with a virus or viral protein
Resource: http://phipster.org/

Genes (11):
- ITGA4 (integrin subunit alpha 4)
- BRCA1 (BRCA1 DNA repair associated)
- CUL4B (cullin 4B)
- GRB2 (growth factor receptor bound protein 2)
- EP300 (EP300 lysine acetyltransferase)
- STAT1 (signal transducer and activator of transcription 1)
- STAT3 (signal transducer and activator of transcription 3)
- CD8A (CD8 subunit alpha)
- TARS1 (threonyl-tRNA synthetase 1)
- SRC (SRC proto-oncogene, non-receptor tyrosine kinase)
- ATM (ATM serine/threonine kinase)
